Pathway: Organic anion transporters
Species: Rattus norvegicus
Database: Reactome, Enrichment Map gene sets
Identifier: 10184049
Note: members projected from human orthologs

Genes (11):
Slc17a1, Slc17a6, Slc17a7, Slc17a8, Slc25a1, Slc25a10, Slc25a11, Slc25a18, Slc25a22, Slc5a5, Slc5a8
